# Psc (Posterior sex combs)

Organism: Drosophila melanogaster
Source: ChIP-Atlas target genes
Method: ChIP-seq peaks within 1 kb of the transcription start site, averaged over public experiments; at most 1,000 genes are listed

Genes ranked by mean peak score (1000):
Dfd, Vsx1, ap, caup, wg, ORY, eyg, sr, ems, ey, fd102C, lbe, otp, c11.1, Doc1, nub, grn, lz, unc-4, tin, vg, Vsx2, scro, cad, eya,
CG42673, noc, L, KP78b, KP78a, unpg, vvl, knrl, rib, repo, cnc, ss, ana, Dr, kn, tey, cpo, Sox21b, abd-A, C15, mid, Lim1, esg, fd96Cb, H15,
elB, inv, slp1, Ptx1, mab-21, jing, Doc2, CLIP-190, B-H1, Rubicon, SoxN, opa, btd, lab, TER94, pb, Gsc, eg, lbl, Abd-B, Drgx, Der-1, CG4766, bs, retn,
grh, tup, CG11629, svp, E5, slp2, srp, exex, D, gsb, Dll, Optix, Doc3, oc, Hmx, prd, dpp, Sp1, peb, bab2, Awh, pnr, bi, sv, klu,
so, en, Ntan1, Scr, Poxm, CG13891, gcm2, CG33453, dac, HGTX, salr, disco, eve, Ir48b, sens-2, gcm, Edg84A, pdm2, croc, TfAP-2, bnl, Sox102F, CG8306, mael, Bx,
bbg, hth, Svil, Ser, upd2, brwl, wor, disco-r, shn, SpdS, Calr, wit, danr, Exn, pdm3, trh, CG1628, ara, toy, Su(z)2, ps, salm, twi, H2.0, CG13996,
CG31676, Pepck1, CG45087, tsh, mirr, LpR2, dve, sim, CG1764, gsb-n, fkh, run, ben, IP3K2, kni, dsx, CG46398, nuf, drm, IP3K1, Psc, CG30456, Hers, odd, corto,
vap, CG12698, slgA, tun, apt, sgl, pyd, chinmo, E(spl)m3-HLH, Sf3a1, SNF4Agamma, Kr, ph-p, Irc, ush, CG42741, tai, ptc, Sox15, CCHa2, ph-d, CG15629, CG1142, bowl, CG9932,
tud, Rtnl1, CG30389, pyr, Hand, Pfrx, rdgA, e(r), B-H2, CG18766, erm, mtgo, Targ2, CG6106, Sema1a, scramb1, ftz-f1, bin, CG3505, MFS3, l(3)L1231, Cph, Poxn, wech, OdsH,
CG10348, Akt, Oatp74D, Tsp, zfh1, CG11145, px, CG33229, betaTub60D, pnt, Mhcl, Eip78C, mam, Lmx1a, CG11899, twz, CG42524, tj, pros, Sox100B, mts, Rack1, prage, CG6333, Gli,
trol, CG8249, Mad, hh, Ald1, CycB, ttk, tio, Tsp96F, SppL, Df31, dimm, CG44037, ths, Ets21C, Ir48c, Antp, raskol, CG9016, ctrip, ct, sqz, Tom, 18w, Atpalpha,
Drat, EcR, Tm1, Socs36E, Fas3, CrebB, bib, CG8635, Glut4EF, Cul1, zfh2, CG8036, Pdp1, Sin3A, SCaMC, CG12159, CG8468, Kdm2, peg, Usp2, CAP, CG3036, Act5C, Mnr, mub,
Pits, fbl, egr, sbb, Eip63E, mtd, Btk, Tpst, CG46311, CG9331, Ip6k, CG42747, Syp, ATP8A, Rac2, emc, pk, Kah, IntS6, lncRNA:CR46499, CG32532, Uba1, CG9896, dnc, rho,
CG3793, lola, rn, CG32301, zld, Fntb, bap, Rtel1, Lac, tow, ro, T48, dhd, TrxT, CG4198, E2f1, Tlk, Tet, CG31279, gl, Wdr62, CG5953, wap, kek1, dmrt99B,
tmod, Eip75B, CG30122, CG9003, PAN3, CheB38c, Rop, Ras64B, CG8034, robo2, CG12828, CG11883, CG6040, org-1, sob, pain, ena, Gmap, kis, Wnt4, osa, Imp, Lk6, Nuak, yps,
TP53INP, CG43736, psq, CG32264, Pde11, kmr, CG31140, Indy, Lmpt, HisT, Pdk1, Galphaq, CG45086, CG6424, CG46315, grp, fru, GATAe, COX7AL2, daw, trx, kra, SecS, CG6959, Cys,
CG8066, CG15019, brk, NetA, CG8160, rdx, br, jumu, al, Vha68-2, kay, upd3, sty, CG17746, ssp3, Cbl, CG10949, Arpc2, fd96Ca, cv-2, pbl, CG8281, Tbh, Eip74EF, CDase,
stl, Fer2LCH, Fer1HCH, pyx, Hr3, par-1, CG31743, crp, Gug, CG6983, Mef2, cyst, Dek, CG17681, galectin, Bcat, Pomp, tou, CG17544, CG17570, SCAP, yuri, raw, klar, CG18135,
fax, rdgC, CG2224, Gmppb, tara, ham, E(bx), yin, CG2930, CASK, aop, kuk, Keap1, CG32032, fus, sowah, CG4174, CG13380, Adss, Rm62, rpr, CG46321, CG31223, CG9876, fng,
shv, crq, Traf4, CenG1A, CG4496, CG14434, Mmp1, Gdap2, CG13970, CG32280, Asciz, mfr, Tsp66E, jim, Elp6, foxo, CG1146, spz, CG45218, CG33170, CG33169, ome, GstS1, fs(1)h, CG32037,
for, Duox, egl, CG13560, Dhit, Rala, Ubc6, bun, lace, CG6966, wake, nej, gce, ZnT41F, Hsc70-4, Vti1b, Vha100-2, Nedd4, PIG-Wb, Gk2, CG3650, mlt, nrv1, CG13631, CG3164,
msi, CG31637, CG10433, sdt, Hsp70Ba, elav, RhoGEF3, Inx2, stumps, Fatp3, Sesn, CG46429, CG1354, Mapmodulin, cindr, Oat, CG13117, CG18011, CG5888, Hesr, conv, Sps1, stet, pan, sick,
nst, CG10165, Sema2b, Gp150, coro, RhoGAP18B, Fer1, Hr51, CG4733, sdk, Snoo, Mob2, D2hgdh, crol, Hnf4, unc-5, Myo61F, CG32486, smg, CG5087, CycB3, Oda, CG34228, Not1, Nt5c,
Asator, spri, MESR6, CG10600, slbo, chn, shot, Fili, CG2003, lap, CG10055, N, caps, cwo, cg, polo, CG6006, E(spl)mbeta-HLH, NK7.1, wnd, CG5455, Dic1, Tsp42Ee, Tsp42Ed, Gdh,
Six4, CG31145, Ncc69, Pcyt1, CG7991, CG32313, brat, atl, GstD1, sd, CG15578, RabGGTa, mthl14, mRpL13, CG10602, RpL30, pum, RpS26, Tep4, CG6479, Galphai, Npc2b, Snx27, RpL23A, eIF3f1,
GLS, Fas1, glu, ChLD3, CG2017, DIP-epsilon, CG13982, vnd, dre4, HmgZ, E(spl)mdelta-HLH, CG43116, Toll-7, CG45263, CG43248, lawc, CG6891, toe, jvl, CG31522, EMC2B, speck, ich, vri, mld,
mamo, CG34347, jar, Trf2, trn, kek5, CG13917, Trl, Reg-5, CG12768, Ndf, hry, CCKLR-17D3, CG12054, MFS10, sktl, pigeon, gammaTub37C, CG7737, kibra, Spn, RapGAP1, CG12163, lama, kuz,
B4, CG3788, pes, zf30C, Ero1L, MED19, CG7430, pico, eff, RpL23, CG13531, Moe, inc, smash, CG3097, Hph, Sdb, CG3764, Dgp-1, ATPsynC, Myd88, CG15784, cbt, Ubx, l(3)psg2,
bol, fwd, pxb, CG43711, NAT1, Hex-A, RpS11, vig, Itpr, InR, RasGAP1, CG42663, mnb, dco, eIF4E1, Men-b, CG6051, CG43814, ced-6, Fmr1, SmD3, Mbs, Nepl8, hbn, dbr,
Obp99c, mor, Hel89B, Dpit47, CG30089, Adf1, Pex19, Cdep, His3.3B, Pka-C1, numb, Hacd2, mib1, porin, spirit, CG12065, RpL8, CG31493, Pbp49, Pabp2, CG42516, stx, ras, Pu, CG4286,
Mpcp2, w, Sox21a, l(3)neo38, Psa, Ziz, atos, Ubi-p63E, CG42806, Cht2, CG8001, Vha55, Snx3, CG2962, CG8173, sns, 14-3-3zeta, Pde8, MFS14, MEP-1, CHKov1, mTTF, hoip, PGRP-LF, Prtl99C,
Atg16, CheA56a, CG14657, cno, CG31038, Atet, miple2, alpha-Man-IIb, Cpr, msn, CG43886, MtnA, CG8500, cib, ImpL2, ITP, CG2765, drongo, ex, cu, Nost, PolI, lms, Src42A, Dyrk2,
GstE12, CG31698, CG15404, CG10011, Dlg5, CG4970, CG17698, CG6163, mthl2, TM9SF3, Glyp, dikar, HnRNP-K, osp, Hipk, Jra, Akap200, Lnpk, zip, uzip, tna, mRpS16, stg, CG42245, GstT4,
cher, CG46339, lbk, CG10731, Cortactin, Diap1, REPTOR, sqd, csw, plum, Ten-a, Meltrin, red, Sfxn1-3, CG8490, Idgf3, CG9171, spin, SmydA-3, CG11362, ci, skd, CG8155, Arf6, CG5292,
Lrr47, Fatp1, CG43246, rgr, CG14456, CG14455, dlp, RecQ5, CG43245, Sobp, Npc2a, Got2, p23, amon, p38b, Serinc, Sirup, Atf3, CG9008, Sxl, UQCR-Q, CycE, CG12290, corn, CG11050,
CG42788, dia, Rhau, norpA, zpg, Rexo5, p47, Spag1, Abl, CG1544, olf186-M, CG46460, Mes2, fl(2)d, CG13339, mRpL30, HLH4C, Mondo, CG10565, CG6329, CG14478, Ppcs, Apc, Smyd4-3, CG11788,
CG10444, mys, Gpdh1, Frl, CG13484, Epac, CG34021, CG15822, RpS4, CG4238, CG45544, Hr39, Jupiter, shep, flfl, Spn88Eb, Mau2, tapas, scrib, CG13204, nemy, CG17834, CG34299, fray, CG7694,
CG31626, Srpk79D, mRpS6, Hacd1, Cip4, wcy, hppy, CG4949, Sfp26Ad, CG42340, CG3918, stwl, His3:CG33866, His3:CG33863, His3:CG33860, His3:CG33857, His3:CG33854, His3:CG33851, His3:CG33848, His3:CG33845, His3:CG33842, His3:CG33839, His3:CG33836, His3:CG33833, His3:CG33815,
His3:CG33812, His3:CG33809, His3:CG33806, His3:CG33803, His3:CG31613, CG3919, wun, CG12702, Sirt1, DnaJ-H, moody, heca, hfp, CG5853, CG12896, spg, scf, nord, cic, Sema5c, sli, ergic53, glob1, RtGEF, La,
CG3358, GlcT, CG2921, rt, Sema2a, Rnf146, CG3168, Rfx, Sox14, Pdss2, CycT, TfIIS, Rtca, CG4199, CG12206, Tis11, Mdr49, fs(2)ltoPP43, crok, SPoCk, CG6583, His3:CG33830, His3:CG33827, His3:CG33824, His3:CG33821
